Organism: Homo sapiens
Source: ChEA3, GTEx co-expression library
Content: the 300 genes whose expression follows the factor's most closely across GTEx samples

Co-expressed genes (300):
DYNC1LI2, PKP4, ANKRD40, BCAS1, SHTN1, TP53INP2, FGF1, HIPK2, SEC62, NIPA1, ERMN, SLCO1A2, PLEKHB1, FMNL2, PAIP2B, PAQR6, LINC03122, GMFB, MTURN, TRAK2, PTP4A2, NIFK-AS1, FEZ1, CLDND1, LPAR1,
KIF5B, LINC01630, TRIM2, MOBP, C22orf46P, KIF6, LINC00320, RFTN2, SLAIN1, KLHL32, NKAIN2, MRPS14, NKX6-2, TRIM41, PTPN11, SAP18, SLC44A1, OLIG1, BDNF-AS, ZEB2, SEPTIN8, SPOCK3, C18orf32, TMEM144, QKI,
MAP4K4, PAQR8, PAAF1, SEPTIN4, IGIP, CNP, QDPR, LHPP, MVB12B, PRRG1, FGD5-AS1, ENOPH1, MOG, ZNF326, MBP, CNTNAP4, PACS2, NKX2-2, OLIG2, SYNJ2, PIP4K2A, PRR18, PPP2CB, SEPTIN2, PLAAT3,
TBC1D12, CTNNA3, SEPTIN7, ZCCHC24, GPM6B, ERBIN, PHACTR3, MAP7, CNTN2, PCDH9, LINC00609, CDK2AP1, AMER2, CENPB, DBNDD2, CLIP2, ASPA, PEX5L, SOX8, PMP2, ATG4C, ANLN, GPR62, TMEM235, CCP110,
ZNF24, SPX, CNDP1, ZCRB1, MAG, PRTFDC1, NORAD, PEA15, ZMYND11, LINC01608, NTM-AS1, PLP1, TMTC4, GDF1, SERINC1, KCNJ10, ACBD5, CASC2, S100B, SLC48A1, MTMR10, PSG8-AS1, UGT8, APLP1, MARCKSL1,
TSR2, MAP4, GPR37, C10orf90, TMEFF1, LACC1, MEGF10, VTI1B, LMCD1-AS1, DDHD2, GCSH, CARNS1, JUN-DT, TTYH2, OSBPL1A, GOLGA7, SRP14-DT, LINC00639, ROM1, OPALIN, GPRC5B, DAAM2, LINC01877, FAHD2CP, ADARB2,
ABCG2, CHADL, HAPLN2, LINC01445, AIF1L, TMEM151A, ZNF536, WNK1, CPB2-AS1, ASPHD1, POU3F2, C12orf76, RAB11FIP4, NIPAL3, TMEM229A, SCD5, HDHD2, SPAG16, ANKIB1, POU3F3, GAL3ST1, FAM149B1, SLC5A11, MTSS2, PALS1,
NPAS3, FBXW4, UBL3, POGK, METRN, RCBTB1, TMEM278, KLHL5, LINC01102, DENND5A, LLGL1, RAPGEF5, FAM181B, LHFPL3, PDE6B, LINC00486, SH3GL3, ZFYVE16, WDFY3-AS2, CDK19, AGAP1, ABCA2, ST18, FAM171A1, LANCL1,
GDF11, LIX1, RABEP1, STMN4, VAPB, SVIP, DTNA, FRMD5, IQCK, DLG1, WASF3, AGPAT4, LINC01285, SLC35A5, COA5, FAM47E, DPYSL5, GRID1, SEC14L5, CDK18, DOCK1, FAM199X, NACAD, BCL2L2, DSCAML1,
FBXW11, COBL, BHLHE41, ARHGAP5, CDH20, C1orf122, GFAP, CERCAM, SPAG9, SIRT2, PLA2G12A, SCOC, ZFR, LINC01792, PHYHIPL, SRP9, FA2H, GET1, COLGALT2, CCDC13-AS1, LUZP2, OMG, ITPK1, TNR, TSC22D4,
WWOX, ADORA1, NACC2, HDAC2-AS2, PACC1, KCNK10, MTCL3, NUCKS1, FSD1L, TSPAN3, HMX1, KIF3B, DNAL1, BAALC, USP46, MAGI2, TULP4, ARHGEF26-AS1, ARHGAP21, CMTM4, ZNF271P, YWHAE, RAP2A, HDAC11, CTTNBP2,
HEPACAM, NUDT16, SKA2, LDLRAD4, FAM107A, PLPPR1, PSRC1, CADM4, GJC2, EMC2, LMBRD1, FBXO2, LOH12CR2, KCNH8, DENND11, MYRF, B3GAT1, ELAPOR2, PTK2, LINC00237, PAFAH1B2, TRAM1L1, ZBED11, MRFAP1, KIF1C

Transcription factor: ZNF664 (zinc finger protein 664)
